Organism: Rattus norvegicus
Source: miEAA, GO Annotations indirect mature

microRNAs (4):
- rno-miR-15b-5p
- rno-miR-195-5p
- rno-miR-16-5p
- rno-miR-214-3p

microRNA set: regulation of microtubule polymerization (GO:0031113)
